Organism: Homo sapiens
Source: miEAA, GO Annotations indirect mature

microRNAs (18):
- hsa-miR-214-3p
- hsa-miR-3191-5p
- hsa-miR-3664-5p
- hsa-miR-412-3p
- hsa-miR-4743-3p
- hsa-miR-4768-5p
- hsa-miR-4778-5p
- hsa-miR-6728-3p
- hsa-miR-6740-3p
- hsa-miR-6754-3p
- hsa-miR-6809-3p
- hsa-miR-6817-3p
- hsa-miR-6833-3p
- hsa-miR-6837-3p
- hsa-miR-6845-3p
- hsa-miR-6873-3p
- hsa-miR-7110-3p
- hsa-miR-942-5p

microRNA set: negative regulation of tumor necrosis factor (ligand) superfamily member 11 production (GO:2000308)
